Organism: Homo sapiens
Source: Harmonizome dataset Allen Brain Atlas Adult Human Brain Tissue Gene Expression Profiles
Set type: tissue
Association: gene-tissue associations by differential expression of gene across tissues
Measurement: gene expression by microarray

High expression (1643):
LAMC2, PIGS, METTL3, H2BC5, IFNE, RBM8A, AMBRA1, SEC24A, RBM23, HSD17B13, ERRFI1, PLN, LINC00115, ADAM9, CBS, SNHG17, TSC22D3, RPL4, MICA, PDLIM1, NXF1, DDIT4, NUP98, CASP12, LOC100133299,
CARMIL1, USP19, H2BC21, TMEM109, LHFPL6, ARHGEF10L, SMNDC1, COX10, TRA2B, KIF1B, H2BC15, PSG3, PTPN18, DHX29, H2BC10, RBCK1, LRRN4CL, CRK, PPT2, ARF6, NEU1, CTDSP2, SRSF3, LOC100131289, P4HB,
ABHD16A, FLNA, MACF1, RPS3, FLYWCH1, PGCKA1, SNORD14E, H2BC8, MLH1, E2F4, NUDCD1, FBXO4, DNMBP, MIIP, CASP3, SCNN1G, RAPGEF6, PCBP3, NOD1, LINC00615, VSIG8, CCDC18, LINC00526, MICB, NOP2,
MAF, CDC25B, RALGAPB, TDRD6, RALGDS, UCKL1, IQCC, IER2, TARDBP, ALPL, ZNF250, UBC, ZNF589, KAT5, KAT7, DDX56, CHTOP, C5orf46, BAG5, KCND2, SLC25A41, RASSF1, H3C13, SHPRH, LINC01560,
H2AC25, ATAD2B, PHF20, NUP42, ABHD6, MTERF4, MRNIP, H2BC26, GIT2, APMAP, ERCC3, UNK, C20orf203, SCUBE2, LPCAT3, HNRNPM, ANKHD1, H3-3B, DGKE, MTPAP, SLTM, ZNF671, BLMH, TTF1, RPL3P2,
LINC00667, LOC284825, RAF1, ZNF501, KLHL23, CNPPD1, FAM24B, PCGF6, ZNF331, FIGNL1, LRCH3, POLR3E, SLC38A9, NCAPD3, TMEM163, COQ8A, TENT4B, TRABD2B, EEFSEC, PREB, LOC220729, SMG1P1, XPNPEP1, RPIA, RNF166,
OSER1, EPC1, RIC1, ZCCHC4, RPL5, H2BC14, FANCM, AQR, TPRA1, HNRNPD, RRM2, RLF, TAGLN, PRIMPOL, TTI2, GEMIN4, TRIM47, GTF3C5, PKN3, GRIA4, AGO2, MEPCE, ZNF207, CTSF, SNIP1,
PCDHGB8P, PCDHA8, CNOT2, ZNF28, REL, EIF2B4, SNRNP200, CYB5R4, ING3, ZBTB14, SGF29, HTR5A, CPLANE1, MED24, HACD1, FHIP1A, ANAPC16, DTYMK, KBTBD4, TMEM129, BAZ1B, RBMX2, YY2, TBC1D2B, ZFP91,
LTBP3, PRPF38B, ACD, MCPH1, MALAT1, TTC17, CRY1, SETDB1, TSPAN9, POLR2B, DEPP1, LAMC1, RHOXF1, HNRNPH3, SNX15, DRG1, TGFB1I1, ZNF669, SLC26A6, ZDHHC7, EXOSC7, DUSP10, THOC2, LOC389831, HSD17B11,
LOC643441, INO80, PABIR1, LOC731157, SLC25A43, RPL15, LOC157562, H4C3, ZNF282, EIF2S3, CLK2, KIF25, ZSCAN31, ALDH1L2, PCMTD1, ARID2, H2BC9, CLK3, PSD3, BCL2A1, CREBZF, ZNF337, CPNE1, TSEN2, AIFM1,
ALG10B, PURG, KAT8, CD40, LOC100289230, PHC3, BSDC1, H3C8, PI4KB, METTL13, DNAH11, SNRK, LSM2, HNRNPA3P1, LOC114224, POLA2, EXOG, CCT7, RAB3IP, H3-5, MED12, COL13A1, AMY2A, MBTD1, UBE3B,
INPP5J, RNF5, NSD1, USP15, MROH8, LOC730268, KHDC4, HPS4, USP44, ENO2, MED23, BFAR, ZNF248, ANAPC10, TPCN2, METTL24, INTS10, PRRC1, GNRHR2, WASF3, TLE5, ABHD18, FAM184A, ARMC8, GSE1,
ENTR1P2, KDF1, ZC3H12A, MLLT10, VPS26A, ADAT2, BEST3, ZBED4, EIF4A3, KCTD6, NUP58, HCG4, JADE1, OXA1L, SHCBP1, SMAD4, HNRNPA3, SEPHS1P1, ZNF566, ARFGAP3, RBM15, ZRSR2, SMG1, ZNF76, ZNF211,
PAXIP1-DT, ZNF585A, SUSD6, ANKRD23, PCF11, RPS6KB1, ZNF528, FLJ37201, VPS45, LINC00900, LCLAT1, RPL18, LCOR, HCG27, ZNF304, ARID4B, RPL3, KIF20B, STAM, KDM4C, SEC23B, DDX47, WTAP, FGF20, PRMT9,
CCNG2, NKTR, NUP160, BANK1, NFKBIE, SLC24A5, CYP2R1, MOV10L1, LRRC37A17P, MPP7, PRKY, ELP4, PHIP, SPOP, ARAP3, PPM1B, FBXO22, LOC100289026, MED17, SLC37A3, DHX15, ARL17A, NBPF15, QRICH1, DHX38,
PROCR, TSPAN1, SLC71A3P, WDR33, CARS2, LOC90834, PRRC2C, HNRNPA2B1, MTHFR, CDK2AP2, AGAP9, SLAIN2, ZNF232, AEBP2, ACSBG2, GABRA6, NUP153, ATF4, HNRNPA0, SUN1, PCNA, HEXIM2, TRAPPC2, ZSCAN26, PRC1,
PUS7L, SRSF10, SLC25A27, PPP6R3, GPAT4, PPIG, SNRPB, NELFCD, HPCAL1, NBEAL2, LOC100131471, ACKR1, LOC100130700, RALGAPA1, FAM219B, PIGU, MALT1, H4C1, BMS1P1, PDCD6IPP2, DNAJB5, SEC22A, RPA1, EEF1D, MORC2,
FGF5, PHKG1, CA4, SLC35G2, LOC100128174, JMJD1C, MBTPS1, SRCIN1, RMND5A, DEPDC5, HDX, MKRN2, LYG1, MEG3, RBM7, RAB27A, CHIC2, GINS1, RBBP4, MICAL3, ZNF384, EDEM2, PAN3, TERF1, NUBP1,
RBM39, GNPAT, FAM110B, ZNF57, SUGP1, SRSF1, HMCES, AUP1, SSH1, ZNF222, INPP5B, UBE2J2, LOC100288893, LINC02078, B3GALNT2, GPR137C, MAP3K9, HAUS3, EEF1A1, INPP5E, YEATS2, STK38, DVL2, DEPDC1, LOC441728,
SMPD4, ELP1, CNOT6, HNRNPH1, MACROH2A2, TNFSF4, ZNF439, NR3C1, TARBP1, SASS6, NHEJ1, POLD2, DONSON, RPS8, ZNF445, ZNF514, SPESP1, POU2F1, RNF148, MTO1, NBPF11, SLC35E4, NAB1, COG4, CLP1,
DGKD, KIN, XKR8, IGHMBP2, SNAPC2, STMND1, LIMA1, SYNCRIP, RBM5, SLC68A1, TFAP2A, CHAF1B, RBM26, MAF1, RNF34, MKNK2, RCOR3, GTF2F1, DUSP12, SETD5, ANKRD18B, RINT1, SRSF11, SRRT, XRCC1,
POLR1D, PHTF1, POLR3F, HARS2, CDC26, H4C8, FAM135A, ZNF143, NEMP1, GSTA4, ST7-OT3, POLG2, ZBTB38, FOXN3, ASMT, ZBTB40, LOC256374, ZFAND2B, TXNRD2, KLRG1, H3C1, PCBP1, PARG, GARNL3, NIPAL3,
ZNF563, TMEM81, USP47, C17orf58, HP1BP3, LURAP1L, KAZN, PDLIM3, PROSER1, ENPP3, PISD, SLC10A5, STPG4, SON, SREK1IP1, CD2AP, DENND4C, MRGPRF, ULK3, PCOLCE, FAM226A, ELOA, UTP18, NAPRT, SNW1,
SMC5, SUPT7L, PHACTR4, POLE, PRPSAP2, NUP210, PCDHGB4, ANKRD10, FBXW2, ZMYND8, GNE, ZNF343, GBA2, FANCA, PDPR, MIEF1, THOC3, EPB41L5, CNOT6L, PRPF6, PLPP6, MPZL3, LEAP2, ALS2, HDDC2,
CXXC1, YTHDC1, ZFYVE28, LOC100130357, CRIP3, CEP85L, CCT2, PHC2, CIRBP, LINC01530, LOC81691, AKAP9, HECTD1, H3Y1, ZIC1, COG2, ZNF451, ELL3, MRPL58, CCDC144NL, UBAC1, SF3B3, POFUT3, SPSB3, RRAD,
ANP32E, SNORA70, COIL, FBXL5, DDX31, CHD4, PTEN, MAGEE2, U2AF1, IL7, ZNF430, H2AC8, MTRF1, ANKRD36C, RPL11, CAMSAP1, RIOK2, GGA1, ARAF, MAML1, PPFIA1, FKBP7, VPS72, BDKRB1, IFFO2,
NUP205, ARRDC3, ZNF670, FAM156A, LOC284837, ZP1, HDHD3, ZNF90, GTF2A1, SMPDL3A, EIF4ENIF1, NAA60, WAPL, MAGOHB, NAT9, EIF3E, SLC2A11, EED, UTP14C, NGDN, CHGB, ADAMTS16, PAXIP1, AFF4, BCL6,
TRAPPC11, ERCC6L2-AS1, PPM1H, NUP107, RIC3, JUN, APPL1, PHB2, PCDHGB3, MADD, CDIPT, CCNL1, PCGF3, ILF3, PAPOLB, SHLD1, PRKAB1, SF1, CLSTN3, GTPBP1, UIMC1, C3orf62, RNF111, TXNDC11, WDR11,
RPS4X, HERC2P4, ZNF75D, LRCH1, DCP2, CCDC85C, PRSS55, AFG2A, PM20D2, CCT3, RBM27, NRG4, INTS6, DDX50, CRYZL1, MRFAP1L1, RFC3, SPDYE5, DDX27, CCT8, H4C5, SPINT1, DPY19L1P1, DIPK2A, DIS3L2,
ERI1, SLC35F3, CDK8, AAAS, CNTN6, MNAT1, GNB5, NOL12, RAB28, UCK1, DHX9, RPL13AP20, EEF1AKMT2, CIART, SMC3, ZNF564, THOC5, SLC25A38, ZNF219, RFXAP, SART3, FUT2, MTERF2, SRD5A2, GMPS,
TMEM62, BEND3, POLR2H, ZBED5, TMEM120B, AFAP1L2, LGALS3, RNF146, ANPEP, ZNF493, RNFT1, PPWD1, UBAC2, RXRB, RGL2, SS18L2, SMPD2, CCNT2, NBPF1, IGBP1, LIN7C, RMP64, ZCWPW1, MCU, GLIDR,
SETD2, H2BC11, RBM4B, TRIM28, RPP14, MCM8, OXSR1, FANCD2, GALNT13, ABCC10, SMARCD2, NCOA3, ORM1, RPL10, PCSK9, DDX21, ZNF266, ZNF781, SFMBT1, LOC100287049, KARS1, SIRT7, GPATCH8, LINC00312, KHDC3L,
SLC33A1, COQ10A, NBEAL1, CA10, LOC285074, CKMT1B, NAA16, RPL6, GPR171, DIDO1, ZNF738, RDM1, ZNF556, LUC7L2, LOC100132705, ATAD5, ZNF142, CDC23, EIF3A, PDK1, TRIM55, TBC1D3F, GCNT2, LYSMD3, FEM1C,
H3C3, NFATC3, LRRC37BP1, PRORSD1P, CCNI, CUL3, NBEA, PTBP2, ABCD2, SDHA, DAZAP1, GNRH1, DCAF8L2, TRANK1, TMCO6, TXNL4B, NRF1, POMT1, SEC14L1, THRAP3, SETX, PRO2012, WFIKKN2, PIM1, MYNN,
MGC27382, CFAP299, DET1, ESCO1, KRIT1, SLC9D1, TAF2, USP34, SLC16A9, AMY1B, PDE7A, HNRNPDL, RTL5, C1orf162, LOC253842, MORC3, SENP7, EDRF1, DRAM2, PEX13, USP49, CLCN2, ADAM22, ANO1, LOC649294,
RRN3, CHKB, LIPJ, FUS, TEKT3, KCNJ3, THUMPD2, PLXNB2, IBSP, STARD9, H2AC19, CCDC117, MAP3K1, YIPF6, STK31, PLGLB1, MBTPS2, ASB7, LRBA, PRH1, SLC35A3, VPS54, PKN2, PUM2, DNTTIP1,
PCID2, DEDD, PLK5, PPP2R5B, ZNF121, ENPP1, UBR4, EIF2S2, PLA2R1, SEC13, TBC1D23, BRWD3, CCDC107, KLF11, C11orf58, NCOA6, CEP68, RPL12, TRIM67, PALB2, ZSCAN20, PDE12, SLC66A1, SCAF8, TDP2,
SNHG7, RDH13, PRUNE1, MICU2, LYST, ZIC2, SMCHD1, NOP53, UHRF2, PLCG1, JMJD7-PLA2G4B, ATP1B3, IL11RA, ZC3H11A, MAGEF1, BUB1B, NDP, ZNF433, AGAP11, H2AC7, RBM41, TNRC6A, DOP1A, ZNF551, CTDNEP1,
TTLL1, DHPS, RPL7, ANAPC7, BAZ2A, ZNF678, TIMM9, ARHGAP4, MED13L, SYT14, CEP78, MUS81, ASH1L-AS1, LXN, NR1D2, VPS52, SGCZ, TMUB2, TMSB15A, RBM4, SYNE2, SSR2, PIGH, SOCS5, TAS2R45,
FLJ42393, CCDC144A, PLP2, ALX3, PWP1, ZHX3, PCBP4, POLR2D, TCF4, PNISR, CNTLN, DEK, NUP88, CERKL, BAG6, AKAP8L, NANOG, OBI1, CHD1, GID8, PTCHD1, RAD23B, KLHL20, RANBP10, ZBTB34,
AP1G2, TMEM39A, SLC75A1, CCDC136, SS18L1, CCNL2, TSPAN7, PSMA1, CATSPER2, TCAIM, ECHDC2, CRTAM, ARIH1, H1-10, DNM3, SFPQ, FAM13A-AS1, GPBP1, ABCC5, HYMAI, ELMO2, LOC729222, CNN2, ANKS6, RSBN1L,
SCLT1, COG7, MTHFD1L, MED1, NEUROG2, ZNF140, ZBTB41, TYK2, MMADHC, PPP1CC, MXD4, TIMP4, XRN1, RAB26, LMBRD1, RBM14, ERP44, CASP8AP2, RABGAP1L, ICE2, P3H4, EML5, EMSY, CREB1, RABGGTB,
GABPB1-IT1, SDHAF1, FBXO31, KANSL2, USP39, USP32P2, PCDHB15, DESI2, PRMT1, FUT4, PAK5, BAGE, TXN2, CDK13, EDEM3, MYEF2, DNMT3B, BRAT1, TCAM1P, H2BW4P, INTS11, FAM153B, MATCAP2, PAGR1, B4GALT3,
ZFPM2, LGR4, ZNF292, GPHN, ANGPTL7, SLC41A3, NUP43, BTG1, ZNF300, LOC644006, USP1, LOC100129616, ZMYM5, TOP2B, ZBED8, TRIM11, TINF2, ZNF521, GPHRB, ZC3HC1, RPL17, MARK3, PRPF38A, ZDHHC2, GOLGA8A,
RCOR1, KDM2B, LAGE3P1, MYO1C, SNHG10, GKAP1, CCDC93, HNRNPA1, OSBPL2, LYPLA2, TMEM61, TUT4, COQ3, TNPO3, SEC24B, ZFAT, DKFZP586I1420, PIWIL4, YAE1, ZNF681, EIF3F, CHD1L, H2AC11, RNF103, IGSF9B,
P2RX4, WDR91, SDF4, RPS6KB2, TRIM9, ZNF644, MCTP1, TRPM7, FAM209A, ZNF251, STYX, LAS1L, OGFOD3, KDM4A, GATAD2B, ZNF507, SLC71A2, PGC, RFESD, SPIN3, PWARSN, RNF8, USP3, TBC1D20, BTBD7,
L2HGDH, GPT, NOD2, SLC25A44, DENND4A, NUP62, PRKAB2, ZW10, UGCG, PRPF39, SMAD1, RAB43, FAM120B, SLC15A4, GTF2E2, BTAF1, NOAZFP, PARP16, UNC79, ZNF655, ITGB1BP2, PRPS1L1, DCAF13P3, H2BW2, SF3A1,
TFAMP1, ABCD4, MNS1, DHRS12, ZNF175, MKNK1, ATOSA, IGLL3P, FKBP14, TMSB15B, HBS1L, EXPH5, METTL25, SH2B1, KLRA1P, DOLPP1, FCHO2, ZSCAN25, TRAPPC2B, CGRRF1, NT5C3A, PCDHGA5, ATL2, MINDY2, BMP4,
TRIM32, TSTD2, SFXN3, ST20, LSM14B, TSHZ1, CALML4, PURA, LOC150776, VPS53, BDP1, ZNF629, ZKSCAN5, TRAPPC8, MGAT4A, TNF, ZFP30, CNOT10, ZUP1, FMR1, TMPO, TRIM50, SLC35B3, CRHR1, CWF19L1,
MBLAC2, CCDC89, GRWD1, CHRD, PPIH, TRMT2A, MCM3AP, ZNF12, GLB1L3, GOLGA4, LOC100287497, CAPN15, ZNF281, C11orf68, SUMO2, ZNF761, ANKRD12, TRAFD1, LOC646127, GTF3C4, IER3IP1, BTBD3, CKS1BP6, ZNF573, NTM,
LINC00473, TCF19, ATG4B, BCL2L1, MANBA, COMMD3, ZFC3H1, FKBP3, R3HCC1L, ARVCF, SDHAP1, GIN1, ZNF350, PCDHA9, EXOC4, KRT18, KANSL1, SMPDL3B, HPS1, EIF1AX, TRIM3, CUL4A, LOC729409, IQCB1, HDAC6,
SUMO4, PCM1, FBXW4P1, ERGIC2, USP28, TFB2M, SPMIP4, CPLX4, CPSF6, ZNF567, FAM27E5, DENND6A, PDE6D, PFAS, ZNF410, RC3H1, ANK1, ZNF418, EPM2AIP1, FREM1, TFCP2, DUSP16, RPS12, DCP1B, C2orf42,
DNMT1, MXD1, ABT1, GABPB1, MFAP1, FAM117A, BRME1, ZNF329, LINS1, H3-3A, PSIP1, NANOGP1, SLC9A1, CCSER1, ZNF234, SINHCAF, ZNF749, RNF115, LCAT, PRIM2, ARIH2, GRM1, PARD6B, CPN2, NFIA,
KLHL28, LOC554206, VIRMA, ADPRM, FBXO5, PDE4DIP, ZNF273, HAUS4, PAFAH1B3, LETM2, DPH6, DEDD2, OSGEPL1, H2BC17, RBBP6, SPIC, MMS19, GTPBP2, TRDMT1, NOL11, EMD, TAF5, EXO5, NKAPD1, TEX30,
DNAJC3-DT, NDRG3, ZMYM1, ATG10, MSANTD2, EEF1G, SMTN, ZSWIM1, WDR89, CEP295, DMTF1, XPA, CAND1, CWF19L2, SIN3A, CCNE1, PCDHA5, MAB21L1, MSH6, LSM14A, DHX35, PRPF31, DANCR, SFRP1, PWWP2A,
BPTF, RBM38, LSM6, WSCD2, ADAM17, TBC1D9, ZDHHC21, LOC100131510, RICTOR, JMJD7, AP4B1, RFLNB, NSMAF, SPSB2, MITD1, ZNF836, GAREM1, FOXD4, ALG10, DHX16, ASB3, ZNF227, PARP2, ZNF709, FARS2,
SNRPN, ATP6V1G2, TRMT1L, RPL21, FCSK, KDM6A, GSDMB, GFOD3P, PCDHA1, SQSTM1, IST1, OBSL1, TPRKB, XPO4, UBAP2, ABHD13, SRSF8, ICA1L, INIP, HERPUD2, DCLRE1C, EIF4H, PAN2, CTNNB1, TUBE1,
PANK3, C2orf68, ZKSCAN8P1, SOX4, APBB1, ULK2, FAM50B, MARCKS, PPIP5K1, SIAH2, LAMB2P1, RETREG3, C18orf15, TTI1, ZNF682, PGM1, LINC01003, NREP, TM9SF2, MON2, POLDIP3, MYT1, NR2E3, GP6, GNB3,
SMCP, LSMEM1, RPS7, PPARG, GALNT7, GEMIN2, NSUN5P1, PRPF8, RHPN2, EXOSC8, STOML2, NARS2, ATP8B4, CENPC, CEMIP2, TUBGCP2, RBM12B, METTL25B, BRPF1, ATF7, RPL13, CRAMP1, PIKFYVE, LOC646870, ATRX,
WDR83, RASA2, ST18, C10orf62, NFKBID, KANSL3, CAD, TBL1XR1, ZNF559, TOB2, KRT10, EPC2, DDX39B, TPM2, TARBP2, ERVW-1, LINC01011, H2BC13, MCM2, MTDH, ZBTB8A, MSMP, AGPS, RPL22, CNTRL,
TPR, TIMM44, PTGR3, NHLRC2, EIF3D, ZNF599, ZC3H7A, BRD1, PUS3, CACNB4, TMEM138, ZNF518A, ZNF596, ZBED8L, RPS5, PPP4R1, HSPA1B, MYCBP, PLPP5, ZSCAN23, ARNT, MIR4453HG, PHF3, PCDHGA11, SAAL1,
ERC1, GFPT2, GYS1, BEND3P3, NFS1, TIGD6, ZC3H6, FAM106A, MEX3A, PDIA2, LINC01000, NOL10, REV1, ARHGAP29, TIA1, H2BC7, MTERF1, PIP4P2, SRFBP1, PDRG1, MGAT4B, PLGLB2, EIF4B, MREG, IQSEC3P3,
CEP250, SIRT1, TDG, GNPDA2, SIPA1L3, ELF2, KMT5C, DDX46, ZFX, USPL1, LOC100132240, IRF2BP2, TOP1, DEFA3, LOC729141, DIS3, MRPS5, ZNF627, ZNF587, INTS6L, KNSTRN, KHK, IGIP, KATNBL1, TMLHE,
MEIS1, THSD1, DMC1, ANKRA2, HS3ST1, RCE1, MAP3K21, GPR107, METAP2, VIPAS39, ZBTB44, KIAA1586, POP7, DHRS13, POGLUT2, PARK7, ZNF506, COPB1, TMEM178A, EBLN2, JAML, PIK3R3, ZNF484, BARHL1, PLEKHO1,
AGO3, DDIT3, RCHY1, RNF112, MFAP3, MARCHF9, NGLY1, RRP15, ZNF280C, SSU72, NRIP1, RBFOX2, TCEA2, FAM78B, ALAS1, POM121L9P, NRBP1, XRRA1, CLIP1, STXBP5L, AURKC, BAZ2B, TIMP1, PCNX2, CPAP,
CEP170, CLCNKA, LINC00623, DCAF1, APRG1, METTL17, NR2C1, NOVA1, VCPKMT, ZIK1, HAUS1, ULBP2, AFTPH, TBCCD1, DUSP11, PDC, METTL14, PATJ

Set: IV, left, paravermis
